# positive regulation of cell development (GO:0010720)

Organism: Caenorhabditis elegans
Source: WormEnrichr library GO Biological Process AutoRIF Predicted zscore
Set type: genes predicted for the term from their co-expression with genes already linked to it

Genes (200):
F41H10.3 rpi-2 wdfy-3 din-1 madd-2 afd-1 gei-4 B0511.12 T28B11.1 nhr-4 fzr-1 gck-4 zoo-1 zfp-1 syg-2 nurf-1 rpm-1 grdn-1 hmp-1 dpy-21 F26F12.3 tbc-13 wnk-1 baz-2 Y43F8C.3
R04E5.8 pqe-1 hmr-1 ncam-1 sur-2 zag-1 kal-1 cls-3 sma-9 ing-3 vab-3 unc-84 let-711 ptp-3 mrck-1 F14B4.1 unc-33 pqn-15 F46H5.4 pqn-20 grk-1 daf-4 F52G3.1 F47G4.4 gpb-1
ptc-1 snrp-200 csk-1 par-3 sup-37 rig-4 unc-16 gei-8 Y50D7A.8 fnip-2 plx-2 osg-1 Y64G10A.7 daf-1 hmp-2 lat-1 syd-2 dlg-1 lin-36 F39C12.1 lgl-1 mnk-1 atg-9 ldb-1 K10C3.4
tol-1 ZK688.5 rga-9 attf-3 nhl-3 lin-59 tam-1 sax-3 M01B12.4 nhl-2 ceh-44 B0198.3 cnk-1 plx-1 bris-1 unc-26 pdzd-8 lron-11 chd-7 ttx-1 ehs-1 jmjd-2 sam-10 unc-71 tsct-2
ddr-1 let-765 egl-46 mbk-2 ebax-1 unc-70 rbr-2 set-19 dip-2 Y54G2A.26 npp-7 pqn-41 bet-1 pac-1 F57A8.1 mapk-15 maco-1 dsh-1 egl-27 ark-1 nsy-1 toe-4 mab-20 cam-1 phkb-1
sdc-3 miz-1 klp-20 toca-1 nhr-20 cnt-2 K09F5.6 tres-1 bltp-2 pqn-87 jac-1 unc-40 sor-1 snx-27 efn-4 W03G11.4 ddr-2 pqn-80 scd-1 mtm-3 spat-3 M03C11.3 C06B8.7 atf-7 let-526
src-1 rbc-2 dpy-27 frm-7 ceh-58 pis-1 gogo-1 vps-50 set-16 ncx-3 lit-1 ZK287.1 mel-11 cdh-4 cbp-1 unc-34 sup-17 kin-4 lin-17 unc-44 M02E1.1 Y39G10AR.11 sup-26 ssl-1 trpp-9
unc-73 cip-2A coh-1 lst-6 ten-1 nlr-1 ced-5 mig-38 F53B3.5 daf-19 smp-1 crb-1 vab-1 F07C6.4 rin-1 fmil-1 sax-7 spk-1 F54C8.6 bed-2 W06H8.6 spc-1 magi-1 mep-1 dep-1
